Organism: Homo sapiens
Source: miEAA, GO Annotations indirect mature

microRNAs (46):
- hsa-miR-10a-5p
- hsa-miR-1178-3p
- hsa-miR-124-3p
- hsa-miR-1306-5p
- hsa-miR-1827
- hsa-miR-184
- hsa-miR-188-3p
- hsa-miR-2276-5p
- hsa-miR-296-3p
- hsa-miR-326
- hsa-miR-329-3p
- hsa-miR-330-5p
- hsa-miR-335-5p
- hsa-miR-342-5p
- hsa-miR-3612
- hsa-miR-362-3p
- hsa-miR-363-5p
- hsa-miR-4639-3p
- hsa-miR-4643
- hsa-miR-4651
- hsa-miR-4664-5p
- hsa-miR-4667-5p
- hsa-miR-4690-3p
- hsa-miR-4696
- hsa-miR-4700-5p
- hsa-miR-4779
- hsa-miR-4804-5p
- hsa-miR-532-3p
- hsa-miR-5685
- hsa-miR-608
- hsa-miR-637
- hsa-miR-650
- hsa-miR-6737-5p
- hsa-miR-6745
- hsa-miR-6747-5p
- hsa-miR-6812-5p
- hsa-miR-6819-5p
- hsa-miR-6825-5p
- hsa-miR-6870-3p
- hsa-miR-7106-5p
- hsa-miR-7155-5p
- hsa-miR-765
- hsa-miR-8064
- hsa-miR-8071
- hsa-miR-8089
- hsa-miR-8485

microRNA set: sensory perception of light stimulus (GO:0050953)
